Organism: Drosophila melanogaster
Source: FlyEnrichr library GO Biological Process GeneRIF Predicted zscore
Set type: genes predicted for the term from their co-expression with genes already linked to it

Genes (77):
ninaE, Rab3, Rh5, eys, Oamb, par-1, siz, unc-13, Nep4, norpA, bchs, Pkn, Shal, dsb, Nep3, comt, inaD, Pcf11, trp, Syt4, shot, ths, Ace, Actbeta, Fbxl4,
Tusp, Cadps, rdgB, unc-104, futsch, rg, Cds, vri, List, stmA, Wdr62, Pph13, Galphaq, Amph, per, repo, wnd, Syt1, gzl, anchor, Mob2, stops, nwk, eas, tsl,
Mhcl, CarT, app, nSyb, bdl, trpl, Syn, Sik2, ninaB, PKD, Pdfr, ninaC, wit, Lrrk, Dif, lap, t, Nrx-1, beta-Spec, Arr2, Nf1, Acsl, Cow, Culd, Lpin,
Pdh, Nlg2

Gene set: cellular response to leucine (GO:0071233)
